reproduction
Homo sapiens, miEAA, miRPathDB GO Biological process mature

microRNAs (56):
hsa-let-7a-2-3p, hsa-let-7g-3p, hsa-miR-101-3p, hsa-miR-1181, hsa-miR-125b-5p, hsa-miR-126-3p, hsa-miR-133b, hsa-miR-135a-5p, hsa-miR-138-5p, hsa-miR-143-3p, hsa-miR-144-3p, hsa-miR-148a-3p, hsa-miR-152-3p, hsa-miR-153-3p, hsa-miR-155-5p, hsa-miR-181a-5p, hsa-miR-182-5p, hsa-miR-18a-5p, hsa-miR-196b-5p, hsa-miR-199a-5p, hsa-miR-200a-3p, hsa-miR-200b-3p, hsa-miR-200c-3p, hsa-miR-203a-3p, hsa-miR-204-5p,
hsa-miR-205-5p, hsa-miR-206, hsa-miR-21-5p, hsa-miR-214-3p, hsa-miR-215-5p, hsa-miR-22-3p, hsa-miR-221-3p, hsa-miR-222-3p, hsa-miR-27a-3p, hsa-miR-29a-3p, hsa-miR-29b-3p, hsa-miR-3195, hsa-miR-335-5p, hsa-miR-34a-5p, hsa-miR-378a-3p, hsa-miR-429, hsa-miR-448, hsa-miR-451a, hsa-miR-488-5p, hsa-miR-494-3p, hsa-miR-518c-3p, hsa-miR-524-5p, hsa-miR-548ac, hsa-miR-548bb-3p, hsa-miR-548d-3p,
hsa-miR-548h-3p, hsa-miR-548z, hsa-miR-9-3p, hsa-miR-9-5p, hsa-miR-92a-1-5p, hsa-miR-96-5p
